cadherin binding involved in cell-cell adhesion
Rattus norvegicus, Gene Ontology annotations

Any cadherin binding that occurs as part of the process of cell-cell adhesion.

Identifier: GO:0098641
Parent terms: is a cadherin binding; is a cell-cell adhesion mediator activity
Aspect: molecular function
Evidence codes: IBA biological aspect of ancestor; IEA electronic annotation; IMP mutant phenotype; IPI physical interaction; ISO sequence orthology

Genes annotated directly (4):
- Cdh9 (cadherin 9): enables, ISO
- Cttn (cortactin): enables, IMP PMID:15383621
- Epcam (epithelial cell adhesion molecule): enables, IPI with Cldn7 PMID:19276185; IBA
- Ppp1ca (protein phosphatase 1 catalytic subunit alpha): enables, IEA; ISO
